Organism: Homo sapiens
Source: Harmonizome dataset DisGeNET Gene-Disease Associations
Set type: disease
Association: gene-disease associations curated from genetic association studies
Measurement: genetic association by data aggregation from genome-wide association and other genetic association studies

Genes (22):
- SFMBT1 (Scm like with four mbt domains 1)
- ASRGL1 (asparaginase and isoaspartyl peptidase 1)
- NEFL (neurofilament light chain)
- C9orf72 (C9orf72-SMCR8 complex subunit)
- AQP4 (aquaporin 4)
- CIT (citron rho-interacting serine/threonine kinase)
- CCL2 (C-C motif chemokine ligand 2)
- LRG1 (leucine rich alpha-2-glycoprotein 1)
- NOS1 (nitric oxide synthase 1)
- LAMC2 (laminin subunit gamma 2)
- APP (amyloid beta precursor protein)
- ENPEP (glutamyl aminopeptidase)
- DMD (dystrophin)
- MAPT (microtubule associated protein tau)
- ADAM10 (ADAM metallopeptidase domain 10)
- TPSG1 (tryptase gamma 1)
- CSF2 (colony stimulating factor 2)
- ALYREF (Aly/REF export factor)
- APOE (apolipoprotein E)
- SMUG1 (single-strand-selective monofunctional uracil-DNA glycosylase 1)
- NME8 (NME/NM23 family member 8)
- NOS2 (nitric oxide synthase 2)

Gene list: Idiopathic Normal Pressure Hydrocephalus (Inph)
Link: https://www.disgenet.org/browser/0/1/0/C1955760
